Organism: Mus musculus
Source: Mouse Genome Informatics, Mammalian Phenotype annotations of single-gene genotypes

Genes whose perturbation gives this phenotype (3):
- Cbfb (core binding factor beta): Cbfb<tm5Ppl>/Cbfb<+> PMID:23152542
- Arid4a (AT-rich interaction domain 4A): Arid4a<tm1Alb>/Arid4a<tm1Alb> PMID:18728284
- Inpp5d (inositol polyphosphate-5-phosphatase D): Inpp5d<tm1.1Wgk>/Inpp5d<tm1.1Wgk> PMID:15585856

Further genes annotated to more specific terms (16):
- Tet2 (tet methylcytosine dioxygenase 2)
- Abcg1 (ATP binding cassette subfamily G member 1)
- Spi1 (Spi-1 proto-oncogene)
- C1qtnf4 (C1q and tumor necrosis factor related protein 4)
- Mmd (monocyte to macrophage differentiation-associated)
- Senp1 (SUMO1/sentrin specific peptidase 1)
- Rb1 (RB transcriptional corepressor 1)
- Epsti1 (epithelial stromal interaction 1)
- Sh2b3 (SH2B adaptor protein 3)
- Cd82 (CD82 antigen)
- Msmp (microseminoprotein, prostate associated)
- Ikzf1 (IKAROS family zinc finger 1)
- Gfi1 (growth factor independent 1 transcription repressor)
- Hhex (hematopoietically expressed homeobox)
- Csf1r (colony stimulating factor 1 receptor)
- Gt(ROSA)26Sor (gene trap ROSA 26, Philippe Soriano)

Phenotype: abnormal mononuclear cell differentiation
atypical production of or inability to produce a leukocyte with a single non-segmented nucleus in the mature form
Identifier: MP:0002445
Synonyms: abnormal mononuclear leucocyte differentiation; abnormal mononuclear leukocyte differentiation; mononuclear leucocyte development abnormalities; mononuclear leukocyte development abnormalities
Parent terms: is a abnormal myeloblast morphology/development; is a abnormal cell differentiation; is a abnormal leukopoiesis
Child terms with annotated genes: abnormal monocyte differentiation (8); abnormal macrophage differentiation (9)
